# antigen processing and presentation of exogenous peptide antigen

Organism: Homo sapiens
Source: Gene Ontology annotations
Aspect: biological process
Evidence codes: ISS sequence or structural similarity

The process in which an antigen-presenting cell expresses a peptide antigen of exogenous origin on its cell surface in association with an MHC protein complex. The peptide is typically a fragment of a larger exogenous protein which has been degraded within the cell.

Genes annotated directly (1):
- MPEG1 (macrophage expressed 1): involved in, ISS

Further genes annotated to more specific terms (38):
- HLA-DRB3 (major histocompatibility complex, class II, DR beta 3)
- CLEC4A (C-type lectin domain family 4 member A)
- HLA-DQA2 (major histocompatibility complex, class II, DQ alpha 2)
- MFSD6 (major facilitator superfamily domain containing 6)
- HLA-DQA1 (major histocompatibility complex, class II, DQ alpha 1)
- PIKFYVE (phosphoinositide kinase, FYVE-type zinc finger containing)
- HLA-DRB1 (major histocompatibility complex, class II, DR beta 1)
- LGMN (legumain)
- HLA-DOA (major histocompatibility complex, class II, DO alpha)
- CTSL (cathepsin L)
- HLA-DMA (major histocompatibility complex, class II, DM alpha)
- B2M (beta-2-microglobulin)
- HLA-C (major histocompatibility complex, class I, C)
- HLA-E (major histocompatibility complex, class I, E)
- HLA-DRB5 (major histocompatibility complex, class II, DR beta 5)
- IFI30 (IFI30 lysosomal thiol reductase)
- IKBKB (inhibitor of nuclear factor kappa B kinase subunit beta)
- HLA-B (major histocompatibility complex, class I, B)
- HLA-DOB (major histocompatibility complex, class II, DO beta)
- CTSE (cathepsin E)
- HLA-DPA1 (major histocompatibility complex, class II, DP alpha 1)
- HLA-DRB4 (major histocompatibility complex, class II, DR beta 4)
- HLA-DQB1 (major histocompatibility complex, class II, DQ beta 1)
- HLA-DRA (major histocompatibility complex, class II, DR alpha)
- FCGR2B (Fc gamma receptor IIb)
- CTSF (cathepsin F)
- HLA-A (major histocompatibility complex, class I, A)
- CTSS (cathepsin S)
- HLA-DQB2 (major histocompatibility complex, class II, DQ beta 2)
- LNPEP (leucyl and cystinyl aminopeptidase)
- DNM2 (dynamin 2)
- CTSD (cathepsin D)
- HLA-G (major histocompatibility complex, class I, G)
- HLA-DPB1 (major histocompatibility complex, class II, DP beta 1)
- CTSV (cathepsin V)
- HLA-F (major histocompatibility complex, class I, F)
- PSMB10 (proteasome 20S subunit beta 10)
- HLA-DMB (major histocompatibility complex, class II, DM beta)

Identifier: GO:0002478
Synonyms: exogenous peptide antigen processing and presentation
Parent terms: is a antigen processing and presentation of exogenous antigen; is a antigen processing and presentation of peptide antigen
Child terms with annotated genes: antigen processing and presentation of exogenous peptide antigen via MHC class Ib (7); antigen processing and presentation of exogenous peptide antigen via MHC class II (27); antigen processing and presentation of exogenous peptide antigen via MHC class I (8)
